# ABarapapap

Organism: Caenorhabditis elegans
Source: Alliance of Genome Resources curated wild-type expression

embryonic cell

Genes expressed here (3):
- elt-6 (Transcription factor elt-6): (Nematoda Life Stage, in situ reporter) PMID:11532911
- egl-18 (Putative transcription factor egl-18): (Nematoda Life Stage, in situ reporter) PMID:11532911
- pha-4 (Defective pharyngeal development protein 4): (Nematoda Life Stage, in situ reporter) PMID:18587405

Identifier: WBbt:0005932
Parent terms: is a embryonic cell
